# increased circulating interleukin-1 level

Organism: Mus musculus
Source: Mouse Genome Informatics, Mammalian Phenotype annotations of single-gene genotypes

increase in the amount in the blood of a soluble factor produced by monocytes, macrophages and other cells, which activates T-lymphocytes and potentiates their response to mitogens or antigens

Genes whose perturbation gives this phenotype (3):
- Adar (adenosine deaminase, RNA-specific): Adar<em3Qwan>/Adar<em3Qwan> PMID:34332594
- Psmb10 (proteasome (prosome, macropain) subunit, beta type 10): Psmb10<Tub6>/Psmb10<Tub6> PMID:29654304
- Rdur (RIG-I dependent antiviral response regulator RNA): Rdur<em1Jiche>/Rdur<em1Jiche> PMID:34054851

Further genes annotated to more specific terms (42):
- Colgalt2 (collagen beta(1-O)galactosyltransferase 2)
- Ptpn6 (protein tyrosine phosphatase, non-receptor type 6)
- Il1r2 (interleukin 1 receptor, type II)
- Pcsk1 (proprotein convertase subtilisin/kexin type 1)
- Vsig4 (V-set and immunoglobulin domain containing 4)
- Nfkbia (nuclear factor of kappa light polypeptide gene enhancer in B cells inhibitor, alpha)
- Dusp11 (dual specificity phosphatase 11 (RNA/RNP complex 1-interacting))
- Cybb (cytochrome b-245, beta polypeptide)
- Rab27a (RAB27A, member RAS oncogene family)
- Ldlr (low density lipoprotein receptor)
- Mefv (Mediterranean fever)
- Lif (leukemia inhibitory factor)
- Nlrp3 (NLR family, pyrin domain containing 3)
- Il27ra (interleukin 27 receptor, alpha)
- Trim31 (tripartite motif-containing 31)
- Ctse (cathepsin E)
- Ifngr1 (interferon gamma receptor 1)
- Atg16l1 (autophagy related 16 like 1)
- Itln1 (intelectin 1 (galactofuranose binding))
- Adamdec1 (ADAM-like, decysin 1)
- Ncoa3 (nuclear receptor coactivator 3)
- Rubcn (RUN domain and cysteine-rich domain containing, Beclin 1-interacting protein)
- Nfe2l2 (nuclear factor, erythroid derived 2, like 2)
- Il1r1 (interleukin 1 receptor, type I)
- Yod1 (YOD1 deubiquitinase)
- Prf1 (perforin 1 (pore forming protein))
- Brd2 (bromodomain containing 2)
- Socs2 (suppressor of cytokine signaling 2)
- Apex1 (apurinic/apyrimidinic endonuclease 1)
- Il10ra (interleukin 10 receptor, alpha)
- Thbd (thrombomodulin)
- Lacc1 (laccase domain containing 1)
- Sectm1a (secreted and transmembrane 1A)
- Stx11 (syntaxin 11)
- Tbk1 (TANK-binding kinase 1)
- Gt(ROSA)26Sor (gene trap ROSA 26, Philippe Soriano)
- Mir146 (microRNA 146)
- Tnfaip8l2 (tumor necrosis factor, alpha-induced protein 8-like 2)
- Mep1a (meprin 1 alpha)
- Il10 (interleukin 10)
- Timd4 (T cell immunoglobulin and mucin domain containing 4)
- C3ar1 (complement component 3a receptor 1)

Identifier: MP:0008591
Synonyms: increased circulating epidermal cell derived thymocyte-activating factor level; increased circulating IL-1 level; increased circulating interleukin I level; increased circulating lymphocyte-activating factor level; increased circulating macrophage cell factor level; increased circulating T helper factor level
Parent terms: is a abnormal circulating interleukin-1 level; is a increased circulating interleukin level
Child terms with annotated genes: increased circulating interleukin-1 alpha level (7); increased circulating interleukin-1 beta level (38)
